CCDC6
Homo sapiens, miEAA, miRTarBase mature

microRNAs (97):
hsa-miR-7109-5p, hsa-miR-4651, hsa-miR-873-5p, hsa-miR-8087, hsa-miR-520e-3p, hsa-miR-128-3p, hsa-miR-17-5p, hsa-miR-4264, hsa-miR-6752-5p, hsa-miR-6126, hsa-miR-548az-5p, hsa-miR-6165, hsa-miR-2117, hsa-miR-5093, hsa-miR-4273, hsa-miR-520c-3p, hsa-miR-671-5p, hsa-miR-335-3p, hsa-miR-6745, hsa-miR-4797-3p, hsa-miR-6079, hsa-miR-93-5p, hsa-miR-5572, hsa-miR-302d-3p, hsa-miR-520a-3p,
hsa-miR-342-3p, hsa-miR-7854-3p, hsa-miR-548t-5p, hsa-miR-1298-5p, hsa-miR-4790-3p, hsa-miR-146a-5p, hsa-miR-519d-3p, hsa-miR-302e, hsa-miR-4652-3p, hsa-miR-6077, hsa-miR-7156-5p, hsa-miR-3148, hsa-miR-99a-5p, hsa-miR-3139, hsa-miR-450a-2-3p, hsa-miR-4491, hsa-miR-92a-3p, hsa-miR-512-3p, hsa-miR-373-3p, hsa-miR-7110-5p, hsa-miR-5692a, hsa-miR-4260, hsa-miR-520b-3p, hsa-miR-4328, hsa-miR-506-5p,
hsa-miR-6833-5p, hsa-miR-3190-3p, hsa-miR-299-3p, hsa-miR-28-3p, hsa-miR-1275, hsa-miR-6828-5p, hsa-miR-130b-3p, hsa-miR-363-5p, hsa-miR-302c-3p, hsa-miR-6740-5p, hsa-miR-302a-3p, hsa-miR-520d-3p, hsa-miR-4778-5p, hsa-miR-6803-5p, hsa-miR-608, hsa-miR-3646, hsa-miR-218-5p, hsa-miR-6842-5p, hsa-miR-576-3p, hsa-miR-4665-5p, hsa-miR-892c-5p, hsa-miR-20b-5p, hsa-miR-146b-5p, hsa-miR-6835-5p, hsa-miR-548c-3p,
hsa-miR-4657, hsa-miR-372-3p, hsa-miR-1252-3p, hsa-miR-708-3p, hsa-miR-526b-3p, hsa-miR-3688-3p, hsa-miR-6751-5p, hsa-miR-2113, hsa-miR-181a-5p, hsa-miR-106b-5p, hsa-miR-6864-5p, hsa-miR-630, hsa-miR-6124, hsa-miR-106a-5p, hsa-miR-302b-3p, hsa-miR-580-5p, hsa-miR-331-5p, hsa-miR-708-5p, hsa-miR-28-5p, hsa-miR-20a-5p, hsa-miR-1252-5p, hsa-miR-142-3p
